Organism: Homo sapiens
Source: Harmonizome dataset PFOCR Pathway Figure Associations 2023
Set type: pathway

Genes (7):
BMP2 BMP7 BMPR2 SMAD1 SMAD2 SMAD3 SMAD5

Gene set: PMC230332__F7
Extracellular and intracellular antagonism of BMP signaling by myostatin and TGFB (Pathway Figure Optical Character Recognition, )
Study: PMC230332
Link: https://pfocr.wikipathways.org/figures/PMC230332__F7.html
